BioCarta 2016
Organism: Homo sapiens
Source: Enrichr
Each entry lists genes taking part in a curated pathway.

Acetylation and Deacetylation of RelA in Nucleus Homo sapiens h RELAPathway: CREBBP, NFKBIA, RELA, HDAC3, EP300
BRCA1-dependent Ub-ligase activity Homo sapiens h bard1Pathway: FANCD2, FANCA, BRCA1, FANCC, FANCF, FANCE, FANCG, BARD1
Basic Mechanisms of SUMOylation Homo sapiens h sumoPathway: UBE2I, SUMO2, SUMO1, SUMO3, UBA2, SAE1
Basic mechanism of action of PPARa, PPARb(d) and PPARg and effects on gene expression Homo sapiens h pparPathway: RXRA, PPARA, PPARG, PTGS1, PPARD
CBL mediated ligand-induced downregulation of EGF receptors Homo sapiens h cblPathway: SRC, EGF, SH3KBP1, PRKCB, PRKCA, GRB2, EGFR, CBL
Ca++/ Calmodulin-dependent Protein Kinase Activation Homo sapiens h CaCaMPathway: CAMK2D, CREB1, CAMK2A, CAMK2B, CAMK4, CAMK2G, CAMKK1, CAMKK2
D4-GDI Signaling Pathway Homo sapiens h d4gdiPathway: RHOA, JUN, ARHGDIB, CASP3, CASP1, ARHGAP5
Deregulation of CDK5 in Alzheimers Disease Homo sapiens h p35alzheimersPathway: APP, GSK3B, MAPT, CDK5, CAPN1, PPP2R5D, CDK5R1
FOSB gene expression and drug abuse Homo sapiens h fosbPathway: GRIA2, JUND, PPP1R1B, CDK5, FOSB
IFN gamma signaling pathway  Homo sapiens h ifngPathway: FRA16A, IFNGR1, STAT1, IFNG, JAK1, JAK2
Inhibition of Matrix Metalloproteinases Homo sapiens h reckPathway: MMP14, MMP2, TIMP3, TIMP4, TIMP1, TIMP2, MMP9, RECK
Mechanism of Acetaminophen Activity and Toxicity Homo sapiens h AcetaminophenPathway: NR1I3, CYP1A2, MT-CO3, MT-CO2, CYP2E1, PTGS1, CYP3A4
Metabolism of Anandamide, an Endogenous Cannabinoid Homo sapiens h cb1rPathway: FAAH, CNR2, CNR1, PLD2, PLD1, PLD3, BAAT
Multi-Drug Resistance Factors Homo sapiens h mrpPathway: ABCB4, ABCB1, ABCB11, ABCC3, GSTP1, ABCC1
Neuroregulin receptor degredation protein-1 Controls ErbB3 receptor recycling Homo sapiens h ErbB3Pathway: ERBB3, UBE2D1, NRG1, NRG2, NRG3, RNF41
Overview of telomerase RNA component gene hTerc Transcriptional Regulation Homo sapiens h tercPathway: RB1, SP1, NFYB, SP3, NFYC, TERC, NFYA
Pelp1 Modulation of Estrogen Receptor Activity Homo sapiens h pelp1Pathway: PELP1, CREBBP, SRC, EP300, ESR1
Phospholipase C Signaling Pathway Homo sapiens h plcPathway: PIK3R1, PIK3CA, PDPK1, PLCG1, PLCB1
Proteolysis and Signaling Pathway of Notch  Homo sapiens h notchpathway: NOTCH1, ADAM17, FURIN, PSEN1, DLL1, RBPJ
RNA polymerase III transcription Homo sapiens h RNApol3Pathway: SSB, GTF3C3, GTF3C4, GTF3C5, BRF1, NR3C1, BDP1, GTF3C1
Role of Parkin in Ubiquitin-Proteasomal Pathway Homo sapiens h parkinPathway: PRKN, GPR37, SUMO1, UBE2E2, UBE2G2, UBE2L6, UBE2G1, UBE2L3
SREBP control of lipid synthesis Homo sapiens h s1pPathway: SREBF1, MBTPS1, SREBF2, MBTPS2, HMGCS1, SCAP, LDLR
SUMOylation as a mechanism to modulate CtBP-dependent gene responses Homo sapiens h ctbp1Pathway: ZEB1, SUMO1, CDH1, CTBP1, UBE3A, NOS1, UBE2A, UBA1
Signal Dependent Regulation of Myogenesis by Corepressor MITR Homo sapiens h MITRPathway: MEF2A, MEF2D, MEF2C, CAMK2B, MYOD1, HDAC9, BORCS8-MEF2B, YWHAH
Spliceosomal Assembly Homo sapiens h smPathway: SNRPA, SNRNP70, SRSF2, U2AF2, SNRPB2, SNRPA1, U2AF1, SNRPC
Stat3 Signaling Pathway Homo sapiens h stat3Pathway: STAT3, MAPK3, MAPK1, JAK3, TYK2, MTOR, JAK1, JAK2
TACI and BCMA stimulation of B cell immune responses Homo sapiens h tall1Pathway: TRAF5, TNFRSF13B, TNFSF13, TRAF6, TNFRSF17, TRAF3, TRAF2, TNFSF13B
TSP-1 Induced Apoptosis in Microvascular Endothelial Cell  Homo sapiens h tsp1Pathway: JUN, GZMA, FOS, CASP3, FYN, CD36, MAPK14
Visceral Fat Deposits and the Metabolic Syndrome Homo sapiens h vobesityPathway: ADIPOQ, RXRA, LPL, PPARG, RETN, TNF, NR3C1, HSD11B1
Wnt/LRP6 Signalling Homo sapiens h wnt-lrp6Pathway: FZD1, WNT8B, LRP6, KREMEN2, WNT8A, DKK1, DKK2
cdc25 and chk1 Regulatory Pathway in response to DNA damage Homo sapiens h cdc25Pathway: WEE1, CHEK1, RASGRF1, ATM, CDK1, MYT1, YWHAH
g-Secretase mediated ErbB4 Signaling Pathway  Homo sapiens h erbB4pathway: ADAM17, ERBB4, NRG4, NRG2, PRKCB, PSEN1, NRG3, PRKCA
